Organism: Candida albicans SC5314
Source: Gene Ontology annotations
Aspect: molecular function
Evidence codes: IBA biological aspect of ancestor; IEA electronic annotation

Genes annotated directly (1):
- ADE5,7 (bifunctional aminoimidazole ribotide synthase/glycinamide ribotide synthase): enables, IEA; IBA

GO term: phosphoribosylformylglycinamidine cyclo-ligase activity
Catalysis of the reaction: 2-(formamido)-N(1)-(5-phospho-D-ribosyl)acetamidine + ATP = 5-amino-1-(5-phospho-D-ribosyl)imidazole + ADP + 2 H+ + phosphate.
Identifier: GO:0004641
Parent terms: is a cyclo-ligase activity
